ZBTB14 (zinc finger and BTB domain containing 14) (part 1 of 4)
Homo sapiens, GTRD 20.06

Method: at least one ChIP-seq meta-cluster of the factor in the promoter, -1000 to +100 bp from the transcription start site

Bound genes (10263):
A1BG, A1BG-AS1, AAAS, AACS, AADAT, AAGAB, AAK1, AAMP, AANAT, AARD, AARSD1, AATF, ABCA11P, ABCA15P, ABCA17P, ABCA2, ABCA3, ABCA5, ABCA7, ABCB10, ABCB4, ABCB6, ABCB8, ABCB9, ABCC11,
ABCC4, ABCC5, ABCD1, ABCD3, ABCE1, ABCF2, ABCF3, ABCG1, ABCG2, ABCG4, ABHD11, ABHD12, ABHD14A, ABHD14A-ACY1, ABHD14B, ABHD15, ABHD17A, ABHD17B, ABHD17C, ABHD18, ABHD3, ABHD5, ABHD8, ABI2, ABITRAM,
ABL1, ABLIM2, ABLIM3, ABR, ABRACL, ABRAXAS1, ABTB2, ABTB3, AC000403.1, AC001226.1, AC002094.4, AC002310.2, AC002310.4, AC002456.1, AC002470.1, AC003101.2, AC003102.1, AC004156.1, AC004263.1, AC004771.3, AC004803.1, AC004825.2, AC004839.2, AC004854.2, AC004882.2,
AC004895.1, AC005229.4, AC005288.1, AC005332.4, AC005486.1, AC005597.1, AC005614.1, AC005625.1, AC005696.1, AC005779.2, AC005785.1, AC005786.2, AC006026.3, AC006058.3, AC006449.6, AC007029.1, AC007375.3, AC007405.2, AC007405.3, AC007563.2, AC007663.3, AC007686.3, AC007834.1, AC007881.3, AC008060.2,
AC008115.1, AC008406.3, AC008608.2, AC008734.2, AC008735.1, AC008735.2, AC008738.1, AC008764.6, AC008897.2, AC009061.1, AC009097.4, AC009126.1, AC009133.2, AC009133.4, AC009309.1, AC009403.2, AC009560.1, AC009570.1, AC009812.1, AC009961.1, AC010198.1, AC010319.3, AC010336.1, AC010504.1, AC010654.1,
AC010735.2, AC010761.2, AC010761.6, AC010913.1, AC010980.1, AC010997.3, AC010997.5, AC011445.2, AC011474.2, AC012150.1, AC012313.7, AC012615.1, AC013394.1, AC013726.1, AC015726.2, AC015802.4, AC015813.4, AC015871.4, AC015912.3, AC016027.1, AC016257.1, AC016405.2, AC016738.1, AC016773.1, AC017083.1,
AC017100.1, AC018730.1, AC018926.2, AC020558.1, AC020659.2, AC020765.2, AC020910.5, AC020922.4, AC021016.3, AC021188.1, AC022007.1, AC022098.4, AC022113.1, AC022154.1, AC022182.1, AC022364.1, AC022509.3, AC022613.2, AC022784.3, AC023389.1, AC024267.6, AC025262.1, AC025287.2, AC025442.1, AC026202.2,
AC026202.3, AC026770.1, AC027031.2, AC027449.1, AC027644.3, AC027682.6, AC034102.6, AC040914.1, AC040934.1, AC048341.2, AC064801.1, AC067750.1, AC068205.1, AC068389.2, AC068473.5, AC068580.1, AC069148.1, AC069213.1, AC073046.1, AC073050.1, AC073263.2, AC073314.1, AC073508.3, AC073842.2, AC073957.1,
AC074138.1, AC074194.1, AC074212.1, AC078802.1, AC078846.1, AC078909.1, AC079174.1, AC079305.1, AC079305.3, AC079336.1, AC079447.1, AC079790.1, AC079834.2, AC083843.2, AC083880.1, AC084018.2, AC084125.1, AC087164.1, AC087239.1, AC087289.2, AC087623.2, AC087752.3, AC090607.5, AC090826.2, AC090844.2,
AC090912.1, AC091133.3, AC091212.1, AC091271.1, AC091965.1, AC092117.1, AC092119.3, AC092143.2, AC092171.4, AC092295.1, AC092468.1, AC092720.1, AC092807.3, AC093152.1, AC093503.1, AC093512.1, AC093677.2, AC093702.1, AC096536.2, AC097358.2, AC097639.1, AC098614.1, AC099343.2, AC099811.5, AC100778.3,
AC100793.2, AC100835.1, AC103702.1, AC103724.3, AC103952.1, AC104564.3, AC105137.2, AC106739.1, AC107373.2, AC108142.1, AC110285.5, AC110285.6, AC112220.2, AC112236.2, AC113398.2, AC114271.1, AC114730.1, AC114956.3, AC116021.1, AC116036.2, AC116351.2, AC117394.2, AC118553.1, AC118755.2, AC120024.1,
AC120498.9, AC121757.1, AC126177.3, AC126763.1, AC127002.2, AC128687.2, AC130343.2, AC132872.2, AC133550.3, AC134043.2, AC134682.1, AC134772.1, AC135048.3, AC137590.2, AC138207.4, AC138466.1, AC139530.1, AC142472.1, AC145285.3, AC145285.6, AC211433.2, AC211476.2, AC233280.1, AC233992.3, AC242426.2,
AC242426.3, AC243585.2, AC244453.2, AC254629.1, AC254633.1, ACAA2, ACACA, ACAD8, ACADL, ACADS, ACADVL, ACAN, ACAP2, ACAP3, ACAT1, ACAT2, ACBD5, ACBD7, ACD, ACE, ACHE, ACKR2, ACLY, ACO1, ACO2,
ACOT11, ACOT13, ACOT7, ACOXL, ACP1, ACSF3, ACSL3, ACSL4, ACSL6, ACSS2, ACSS3, ACTA2, ACTB, ACTG1, ACTG1P25, ACTL6A, ACTMAP, ACTN1, ACTN1-DT, ACTN2, ACTN3, ACTN4, ACTR10, ACTR1B, ACTR2,
ACTR3B, ACTR3C, ACTR5, ACVR1, ACVR1B, ACVR1C, ACVR2A, ACVR2B, ACVR2B-AS1, ACY1, ACYP2, ADA, ADAM10, ADAM15, ADAM17, ADAM19, ADAM22, ADAM23, ADAM9, ADAMTS1, ADAMTS10, ADAMTS14, ADAMTS15, ADAMTS16-DT, ADAMTS17,
ADAMTS18, ADAMTS19, ADAMTS20, ADAMTS7, ADAMTS9, ADAMTSL3, ADAMTSL4, ADAMTSL5, ADAP1, ADAR, ADARB1, ADAT2, ADAT3, ADCK1, ADCK2, ADCK5, ADCY1, ADCY3, ADCY5, ADCY6, ADCY6-DT, ADCY7, ADCY9, ADCYAP1, ADCYAP1R1,
ADD1, ADD2, ADD3-AS1, ADGRA1, ADGRA2, ADGRA3, ADGRA3P1, ADGRB2, ADGRB3, ADGRE3, ADGRF3, ADGRG2, ADGRG6, ADGRL1, ADGRL1-AS1, ADGRL3, ADHFE1, ADIPOR1, ADIPOR2, ADISSP, ADM, ADNP, ADNP-AS1, ADNP2, ADO,
ADORA1, ADPGK, ADPRM, ADPRS, ADRA1A, ADRA1B, ADRA1D, ADRA2B, ADRA2C, ADRB1, ADRM1, ADSS1, ADSS2, AEBP2, AF067845.5, AF106564.1, AF129408.1, AFAP1L1, AFAP1L2, AFDN, AFF1, AFF3, AFF4, AFF4-DT, AFG1L,
AFG2A, AFG3L1P, AFG3L2, AGAP1, AGAP2, AGAP3, AGBL4, AGBL5, AGBL5-AS1, AGFG2, AGK, AGK-DT, AGL, AGO1, AGO2, AGO3, AGO4, AGPAT2, AGPAT3, AGPAT5, AGPS, AGPS-DT, AGRN, AGTPBP1, AHCTF1,
AHCY, AHCYL1, AHCYL2, AHDC1, AHI1, AHI1-DT, AHNAK, AHNAK2, AHRR, AHSA2P, AIF1L, AIFM1, AIG1, AJ003147.2, AJUBA, AK1, AK2, AK3, AK4, AK5, AK6, AK7, AKAP1, AKAP1-DT, AKAP10,
AKAP11, AKAP12, AKAP13, AKAP17A, AKAP19, AKAP5, AKAP7, AKAP8, AKAP9, AKR1B1, AKR1D1, AKR7A2, AKT1, AKT2, AKT3, AL020996.1, AL020997.2, AL021878.2, AL022313.2, AL023803.3, AL023806.1, AL023881.1, AL031432.3, AL031665.2, AL031848.2,
AL033528.2, AL035701.1, AL049597.2, AL049780.2, AL049796.1, AL049874.3, AL050403.2, AL080276.2, AL109945.1, AL109976.1, AL117335.1, AL121761.1, AL121906.1, AL133346.1, AL135905.1, AL135960.1, AL136301.1, AL136309.4, AL137009.1, AL137060.3, AL137856.1, AL138762.1, AL138831.1, AL138831.2, AL138995.1,
AL139099.4, AL139246.4, AL139246.5, AL139288.1, AL139412.1, AL139424.1, AL157400.5, AL157904.1, AL158152.2, AL158211.3, AL160313.1, AL160411.1, AL161756.1, AL161772.1, AL161785.3, AL162311.3, AL162386.2, AL162412.1, AL162497.1, AL162713.1, AL353708.1, AL353708.3, AL353771.1, AL353801.3, AL353803.4,
AL354811.1, AL354892.1, AL355001.2, AL355075.4, AL356488.2, AL356859.1, AL357078.1, AL358472.4, AL358473.1, AL359317.1, AL359397.1, AL359710.1, AL359711.2, AL359878.1, AL365436.2, AL390866.1, AL392046.1, AL392172.1, AL442128.2, AL445685.1, AL449266.1, AL449423.1, AL450344.3, AL450992.1, AL451085.1,
AL512598.1, AL512625.2, AL513211.1, AL590787.1, AL592494.2, AL596094.1, AL645608.7, AL645924.1, AL663074.1, AL691432.2, AL731577.2, AL732314.6, ALCAM, ALDH18A1, ALDH1A2, ALDH1A3, ALDH1L2, ALDH2, ALDH3A1, ALDH4A1, ALDH5A1, ALDH7A1, ALDOA, ALG1, ALG11,
ALG5, ALG6, ALG8, ALG9, ALKAL1, ALKAL2, ALKBH4, ALKBH5, ALKBH7, ALMS1, ALOX12B, ALOX5, ALS2, ALX4, ALYREF, AMACR, AMD1, AMDHD1, AMDHD2, AMER3, AMFR, AMIGO1, AMIGO2, AMMECR1, AMN1,
AMN1-AS1, AMOTL1, AMOTL2, AMPD3, AMZ2, AMZ2P1, ANAPC1, ANAPC10, ANAPC11, ANAPC13, ANAPC16, ANAPC2, ANAPC4, ANAPC5, ANG, ANGEL1, ANGPTL6, ANK1, ANK3, ANKDD1A, ANKEF1, ANKH, ANKHD1, ANKHD1-DT, ANKHD1-EIF4EBP3,
ANKLE2, ANKMY1, ANKRD10, ANKRD11, ANKRD12, ANKRD13A, ANKRD13B, ANKRD13C, ANKRD13C-DT, ANKRD13D, ANKRD16, ANKRD17, ANKRD17-DT, ANKRD18B, ANKRD19P, ANKRD20A5P, ANKRD20A8P, ANKRD23, ANKRD24, ANKRD26, ANKRD27, ANKRD28, ANKRD29, ANKRD31, ANKRD33B,
ANKRD36, ANKRD37, ANKRD39, ANKRD40, ANKRD44, ANKRD46, ANKRD50, ANKRD52, ANKRD54, ANKRD6, ANKRD63, ANKRD9, ANKS1A, ANKS1B, ANKS3, ANKS6, ANKZF1, ANLN, ANO1, ANO10, ANO2, ANO4, ANO6, ANO7, ANO8,
ANP32A, ANP32B, ANP32E, ANTKMT, ANTXR1, ANTXR2, ANXA11, ANXA2, ANXA2R, ANXA2R-AS1, ANXA3, ANXA4, ANXA5, ANXA6, AOPEP, AP000347.2, AP000350.5, AP000640.1, AP000692.2, AP000697.1, AP000721.2, AP000781.1, AP000892.1, AP000894.3, AP000894.4,
AP000936.1, AP001062.2, AP001107.2, AP001107.5, AP001160.2, AP001160.3, AP001178.1, AP001267.2, AP001269.4, AP001363.2, AP001412.1, AP001437.1, AP001453.1, AP001619.1, AP002433.1, AP002478.2, AP003068.1, AP003068.3, AP003680.1, AP004609.3, AP005329.3, AP005432.2, AP006287.2, AP006621.1, AP1AR,
AP1B1, AP1S2, AP1S3, AP2A2, AP2B1, AP2S1, AP3B1, AP3B2, AP3D1, AP3M2, AP3S1, AP4B1, AP4E1, AP4M1, AP5B1, AP5M1, AP5S1, AP5Z1, APAF1, APBA1, APBA2, APBA3, APBB1, APBB2, APBB3,
APC2, APCDD1, APEH, APEX1, APEX2, APH1B, API5, APIP, APLP1, APLP2, APMAP, APOLD1, APOO, APP, APP-DT, APPL1, APPL2, APRT, APTR, APTX, AQP11, AQP4, ARAP2, ARAP3, ARB2A,
AREG, ARF1, ARF4, ARF5, ARF6, ARFGAP1, ARFGAP3, ARFGEF1-DT, ARFGEF2, ARFGEF3, ARFIP2, ARFRP1, ARG2, ARGLU1, ARHGAP1, ARHGAP12, ARHGAP20, ARHGAP21, ARHGAP22, ARHGAP23, ARHGAP28, ARHGAP29, ARHGAP29-AS1, ARHGAP31-AS1, ARHGAP32,
ARHGAP33, ARHGAP4, ARHGAP42, ARHGAP44, ARHGAP45, ARHGAP5, ARHGAP6, ARHGDIA, ARHGDIG, ARHGEF1, ARHGEF10, ARHGEF11, ARHGEF12, ARHGEF16, ARHGEF17, ARHGEF19, ARHGEF26, ARHGEF26-AS1, ARHGEF28, ARHGEF3, ARHGEF37, ARHGEF39, ARHGEF4, ARHGEF40, ARHGEF6,
ARHGEF7, ARHGEF7-AS2, ARID1A, ARID1B, ARID2, ARID3C, ARID4A, ARID4B, ARID5A, ARIH1, ARIH2OS, ARK2C, ARK2N, ARL1, ARL16, ARL2, ARL2-SNX15, ARL2BP, ARL3, ARL4A, ARL4C, ARL5A, ARL6, ARL6IP4, ARL6IP6,
ARL8A, ARMC10, ARMC5, ARMC6, ARMC7, ARMC9, ARMH3, ARNT2, ARNT2-DT, ARPC1A, ARPC1B, ARPC2, ARPC4, ARPC4-TTLL3, ARPC5, ARPC5L, ARPIN, ARPIN-AP3S2, ARPP19, ARRB1, ARRB2, ARRDC1, ARRDC1-AS1, ARRDC2, ARRDC3,
ARRDC3-AS1, ARSA, ART5, ARV1, ARVCF, ASAH1, ASAP1, ASAP2, ASAP3, ASB6, ASCC1, ASCC3, ASF1A, ASF1B, ASGR1, ASH1L, ASH2L, ASIC1, ASIC2, ASL, ASNS, ASPH, ASPHD1, ASPHD2, ASPNAT,
ASPSCR1, ASRGL1, ASS1, ASTN1, ASXL1, ASXL2, ASXL3, ATAD1, ATAD2, ATAD2B, ATAD3A, ATAD3B, ATAD5, ATAT1, ATE1, ATF1, ATF3, ATF5, ATF7IP, ATG10, ATG12, ATG13, ATG16L2, ATG3, ATG4B,
ATG5, ATG7, ATG9A, ATIC, ATL1, ATL2, ATL3, ATMIN, ATN1, ATOH1, ATOH8, ATOSA, ATOX1, ATP10A, ATP11A, ATP12A, ATP13A1, ATP13A2, ATP13A3, ATP13A4, ATP1A1, ATP1A1-AS1, ATP1A3, ATP1B1, ATP1B3,
ATP23, ATP2A2, ATP2B1, ATP2B2, ATP2C1, ATP4A, ATP5F1D, ATP5F1E, ATP5ME, ATP5MF, ATP5MF-PTCD1, ATP5PD, ATP5PO, ATP6V0A1, ATP6V0A2, ATP6V0B, ATP6V0C, ATP6V0D1, ATP6V0D1-DT, ATP6V0E2, ATP6V0E2-AS1, ATP6V1A, ATP6V1B2, ATP6V1C2, ATP6V1D,
ATP6V1E2, ATP7B, ATP8A1, ATP8A2, ATP8B2, ATP8B3, ATP9A, ATPAF1, ATPAF2, ATR, ATRAID, ATRN, ATRNL1, ATXN1, ATXN2, ATXN2-AS, ATXN2L, ATXN3, ATXN7, ATXN7L1, ATXN7L2, ATXN7L3, AUNIP, AUP1, AURKA,
AURKAIP1, AUTS2, AVPI1, AVPR1B, AVPR1B-DT, AXIN1, AXIN2, AXL, AZI2, AZIN1, B3GALNT1, B3GALNT2, B3GALT4, B3GALT5, B3GALT5-AS1, B3GALT6, B3GALT9, B3GAT2, B3GAT3, B3GLCT, B3GNT4, B3GNT5, B4GALNT1, B4GALNT3, B4GALNT4,
B4GALT1, B4GALT2, B4GALT4, B4GALT5, B4GALT6, B4GALT7, B4GAT1, B4GAT1-DT, B9D1, BAALC, BABAM2, BACC1, BACE1, BAD, BAG1, BAG3, BAG5, BAG6, BAHCC1, BAIAP2, BAIAP2-DT, BAIAP2L1, BANF1, BANP, BAP1,
BARD1, BARHL1, BARX2, BASP1, BASP1-AS1, BATF3, BAX, BAZ1A, BAZ1A-AS1, BAZ1B, BBC3, BBLN, BBOF1, BBS5, BBS9, BBX, BCAP29, BCAP31, BCAR1, BCAR3, BCAS4, BCAT1, BCAT2, BCCIP, BCDIN3D,
BCDIN3D-AS1, BCKDK, BCL10, BCL11A, BCL11B, BCL2, BCL2L1, BCL2L11, BCL2L12, BCL6B, BCL7A, BCL7B, BCL7C, BCL9, BCOR, BCR, BCRP8, BDNF, BECN1, BEGAIN, BEND3, BEND4, BEND5, BEND6, BEND7,
BET1L, BEX3, BFSP1, BHLHE40, BHLHE41, BICC1, BICD1, BICD2, BICDL1, BICRA, BICRA-AS2, BICRAL, BID, BIK, BIN1, BIRC2, BIRC3, BIRC6, BIVM, BLMH, BLOC1S3, BLOC1S4, BLOC1S5, BLOC1S5-TXNDC5, BLTP2,
BLTP3A, BLTP3B-DT, BLVRA, BMAL1, BMI1, BMP1, BMP2K, BMP2K-DT, BMP4, BMP6, BMP8B, BMPER, BMPR1A, BMPR2, BMS1, BNC1, BNC2, BNIP2, BNIP3, BNIP3L, BOC, BOLA1, BOP1, BORA, BORCS5,
BPHL, BPNT1, BPNT2, BPTF, BRAF, BRAT1, BRCA2, BRCC3, BRD1, BRD10, BRD2, BRD3, BRD3OS, BRD4, BRD7, BRD9, BRF1, BRI3, BRI3BP, BRIX1, BRK1, BRME1, BRMS1L, BRPF3, BRSK2,
BRWD1, BSG, BSN, BSN-DT, BSPRY, BTAF1, BTBD1, BTBD2, BTBD3, BTBD6, BTBD7, BTBD9, BTF3L4, BTG1, BTG2, BTG2-DT, BTG3, BTNL12P, BTNL9, BUD13, BUD13-DT, BUD23, BX323046.1, C10orf67, C10orf67-AS1,
C10orf88, C10orf88B, C10orf95-AS1, C11orf24, C11orf58, C11orf68, C11orf71, C11orf96, C12orf75, C14orf119, C14orf39, C14orf93, C15orf40, C15orf61, C16orf86, C16orf95, C16orf95-DT, C17orf114, C17orf58, C17orf67, C18orf32, C18orf54, C19orf12, C19orf38, C19orf47,
C19orf48P, C19orf73, C1GALT1, C1GALT1C1, C1GALT1C1L, C1orf122, C1orf159, C1orf174, C1orf21, C1orf21-DT, C1orf220, C1orf35, C1orf53, C1orf56, C1orf74, C1QBP, C1QL2, C1QL3, C1QL4, C1QTNF6, C2, C21orf58, C21orf91, C22orf23, C22orf39,
C22orf46P, C2CD4A, C2CD4C, C2CD5, C2orf15, C2orf68, C2orf69, C2orf72, C2orf76, C2orf92, C3orf52, C3orf70, C3orf80, C4orf36, C5orf24, C5orf52, C6orf120, C6orf136, C6orf141, C6orf47, C6orf52, C7orf25, C7orf57, C8G, C8orf33,
C8orf34, C8orf58, C8orf76, C8orf82, C8orf88, C9orf163, C9orf40, C9orf43, C9orf78, C9orf85, CA12, CA2, CAB39, CAB39L, CABIN1, CABLES1, CABLES2, CABP7, CABP7-DT, CACFD1, CACHD1, CACNA1B, CACNA1E, CACNA1G, CACNA1H,
CACNA2D2, CACNA2D3, CACNB2, CACNB3, CACNB4, CACNG2, CACNG4, CACTIN, CACUL1, CACYBP, CAD, CADM1, CADPS2, CALB1, CALB2, CALM1, CALM3, CALR, CALU, CAMK1, CAMK2D, CAMK2G, CAMK2N1, CAMK2N2, CAMK4,
CAMKK1, CAMKK2, CAMKMT, CAMLG, CAMSAP1, CAMSAP2, CAMSAP3, CAMTA1, CAMTA2, CAND1, CAND2, CANT1, CANX, CAP1, CAPG, CAPN1, CAPN1-AS1, CAPN12, CAPN14, CAPN15, CAPN5, CAPN7, CAPNS1, CAPRIN1, CAPRIN2,
CAPZA1, CAPZA2, CAPZB, CARD10, CARD19, CARF, CARHSP1, CARHSP1-DT, CARM1, CARMIL1, CARMIL2, CARMIL3, CARS1, CARS2, CASC2, CASC3, CASK, CASKIN1, CASKIN2, CASP3, CASP6, CASP7, CAST, CASTOR1, CASTOR3P,
CASZ1, CATSPER2P1, CATSPERD, CATSPERE, CATSPERG, CAV1, CBARP, CBFA2T2, CBFA2T3, CBFB, CBL, CBLL1, CBLN1, CBLN3, CBR1, CBR3-AS1, CBX1, CBX2, CBX3, CBX3P2, CBX4, CBX6, CBX7, CBX8, CC2D1A,
CC2D1B, CC2D2B, CCAR1, CCAR2, CCDC102B, CCDC106, CCDC107, CCDC110, CCDC112, CCDC117, CCDC12, CCDC124, CCDC125, CCDC126, CCDC127, CCDC134, CCDC136, CCDC138, CCDC157, CCDC160, CCDC170, CCDC171, CCDC178, CCDC18, CCDC22,
CCDC3, CCDC34, CCDC38, CCDC40, CCDC42, CCDC43, CCDC47, CCDC57, CCDC6, CCDC61, CCDC62, CCDC68, CCDC7, CCDC71, CCDC78, CCDC8, CCDC83, CCDC85C, CCDC88A, CCDC88C, CCDC88C-DT, CCDC9, CCDC90B, CCDC91, CCDC92,
CCDC92B, CCDC97, CCHCR1, CCM2, CCN1, CCN3, CCNA1, CCNC, CCND1, CCND2, CCND3, CCNE1, CCNE2, CCNG2, CCNI, CCNI2, CCNJ, CCNJL, CCNL1, CCNL2, CCNO, CCNO-DT, CCNQ, CCNT2, CCNY,
CCNYL1, CCR10, CCSAP, CCSER1, CCSER2, CCT3, CCT5, CCT6A, CCT6P1, CCT6P3, CCT7, CCT8, CD101-AS1, CD109-AS1, CD151, CD164, CD24, CD276, CD2AP, CD320, CD47, CD55, CD58, CD63, CD63-AS1,
CD81-AS1, CD83, CD8A, CD9, CD99, CD99L2, CD99P1, CDAN1, CDC123, CDC14A, CDC14B, CDC16, CDC20B, CDC25A, CDC25B, CDC34, CDC37, CDC40, CDC42, CDC42BPA, CDC42BPB, CDC42BPG, CDC42EP1, CDC42EP2, CDC42EP3,
CDC42EP4, CDC42SE1, CDC42SE2, CDC73, CDCA4, CDCA5, CDCA7, CDCA7L, CDCA8, CDH13-AS2, CDH22, CDH23, CDH24, CDH4, CDH7, CDHR2, CDHR3, CDIPT, CDIPTOSP, CDK11A, CDK13, CDK14, CDK16, CDK17, CDK18,
CDK19, CDK20, CDK2AP1, CDK2AP2, CDK5, CDK5R1, CDK5RAP3, CDK6, CDK6-AS1, CDK8, CDK9, CDKL1, CDKL3, CDKL5, CDKN1A, CDKN1B, CDKN1C, CDKN2A, CDKN2AIP, CDKN2B-AS1, CDKN2C, CDKN2D, CDKN3, CDNF, CDO1,
CDON, CDPF1, CDR2, CDR2-DT, CDR2L, CDRT15P3, CDS1, CDS2, CDT1, CDV3, CDYL, CDYL-AS1, CDYL2, CEBPA, CEBPA-DT, CEBPB, CEBPD, CEBPG, CECR2, CELF1, CELF2, CELF4, CELF5, CELF6, CELSR1,
CELSR2, CELSR3, CEMIP, CEMIP2, CEMP1, CENPA, CENPB, CENPBD1P, CENPL, CENPM, CENPP, CENPS, CENPS-CORT, CENPT, CENPU, CENPV, CENPX, CEP104, CEP112, CEP131, CEP135, CEP164, CEP170, CEP19, CEP192,
CEP295, CEP350, CEP43, CEP55, CEP57, CEP57L1, CEP63, CEP76, CEP78, CEP83, CEP83-DT, CEP85, CEP89, CEP95, CEPT1, CERK, CERKL, CEROX1, CERS2, CERS4, CERS6, CES2, CFAP119, CFAP184, CFAP20,
CFAP206, CFAP20DC, CFAP210, CFAP276, CFAP410, CFAP418, CFAP43, CFAP54, CFAP61, CFAP77, CFAP96, CFAP97, CFAP99, CFL1, CFL1P1, CFL2, CFLAR, CGN, CGNL1, CGREF1, CH25H, CHAC2, CHAF1A, CHAF1B, CHAMP1,
CHCHD1, CHCHD3, CHCHD4, CHCHD7, CHCT1, CHD1, CHD1L, CHD2, CHD4, CHD5, CHD6, CHD7, CHD9, CHDH, CHEK1, CHERP, CHFR, CHIC2, CHKA, CHKB-DT, CHLSN, CHML, CHMP1A, CHMP2A, CHMP4B,
CHMP5, CHMP6, CHN1, CHN2, CHPF2, CHPT1, CHRAC1, CHRDL2, CHRM1, CHRM3, CHRNA3, CHRNA4, CHRNA7, CHRNB4, CHROMR, CHST1, CHST10, CHST11, CHST12, CHST13, CHST14, CHST15, CHST8, CHST9, CHSY1,
CHTF18, CHTF8, CHUK, CIAO1, CIAO2B, CIAO3, CIAPIN1, CIB1, CIB2, CIBAR1, CIBAR1-DT, CIC, CILK1, CIMIP2C, CIMIP6, CIPC, CIRBP, CIRSR, CISD1, CISD2, CISD3, CISH, CIT, CITED1, CITED2,
CIZ1, CKAP2, CKAP2-DT, CKAP2L, CKAP4, CKAP5, CKB, CKS1B, CLASP1, CLASP2, CLASRP, CLBA1, CLCC1, CLCN2, CLCN3, CLCN5, CLCN6, CLCN7, CLDN1, CLDN16, CLDND1, CLDND1-AS1, CLGN, CLIC1, CLIC4,
CLIP1, CLIP2, CLIP4, CLK1, CLK2, CLK3, CLK4, CLMB, CLMN, CLN5, CLN6, CLN8, CLN8-AS1, CLOCK, CLP1, CLPP, CLPSL2, CLPTM1L, CLPX, CLSTN1, CLSTN2, CLTB, CLTC, CLTCL1, CLU,
CLUH, CMBL, CMC1, CMIP, CMPK1, CMPK2, CMTM3, CMTM4, CMTM7, CNBD2, CNBP, CNGA1, CNGA4, CNIH1, CNIH2, CNIH3, CNIH3-AS2, CNIH4, CNKSR2, CNKSR3, CNN2, CNN3, CNNM2, CNNM3, CNNM4,
CNOT1, CNOT11, CNOT12, CNOT2, CNOT6, CNOT6L, CNOT7, CNOT8, CNOT9, CNP, CNPPD1, CNPY2, CNR1, CNRIP1, CNTD1, CNTFR, CNTLN, CNTN4, CNTNAP1, CNTNAP2, CNTNAP3, CNTNAP5, CNTNAP5-DT, CNTRL, CNTROB,
COA1, COA3, COA4, COA5, COA7, COA8, COBL, COBLL1, COCH, COG1, COG2, COG5, COG8, COIL, COL12A1, COL14A1, COL19A1, COL1A1, COL23A1, COL25A1, COL25A1-DT, COL26A1, COL4A1, COL4A2, COL4A3,
COL4A4, COL5A1, COL6A2, COL6A4P1, COLGALT1, COMMD3, COMMD3-BMI1, COMMD5, COMMD6, COMMD7, COMTD1, COP1, COPRS, COPS3, COPS6, COPS8, COPS8-DT, COPS9, COQ10A, COQ10B, COQ2, COQ4, COQ8A, COQ8B, COQ9,
CORO1C, CORO2A, CORO2B, CORO7, CORO7-PAM16, COSMOC, COTL1, COX15, COX20, COX4I1, COX5A, COX6B2, COX6C, COXFA4, COXFA4L2, CPAP, CPB2-AS1, CPD, CPE, CPEB1, CPEB1-AS1, CPEB2, CPEB2-DT, CPEB3, CPED1,
CPLANE1, CPLANE2, CPLX1, CPLX2, CPM, CPNE2, CPNE5, CPNE8, CPOX, CPSF1, CPSF2, CPSF3, CPSF4, CPSF6, CPSF7, CPT1A, CPT2, CPTP, CPVL, CR2, CRACD, CRACDL, CRACR2A, CRACR2B, CRAMP1,
CRAT, CRBN, CRCP, CREB3, CREB3L2, CREB3L4, CREB5, CREBBP, CREBL2, CREBRF, CREBZF, CREG2, CRELD1, CRELD2, CREM, CRHR1, CRHR2, CRIM1, CRIM1-DT, CRIP2, CRISPLD1, CRISPLD2, CRK, CRKL, CRLF1,
CRLF3, CRLS1, CRNKL1, CROCCP2, CROCCP3, CROT, CRTAP, CRTC1, CRTC2, CRTC3, CRY1, CRYBG1, CRYBG2, CRYBG3, CRYL1, CRYM, CRYZL1, CS, CSAD, CSDE1, CSE1L-DT, CSF1, CSGALNACT2, CSGALNACT2-DT, CSK,
CSNK1A1, CSNK1E, CSNK1G2, CSNK2B, CSPG4, CSPG5, CSRNP1, CSRNP2, CSRP2, CST3, CSTB, CSTF1, CT62, CT66, CT70, CT75, CTBP1, CTBP1-DT, CTBP2, CTBS, CTC1, CTDP1, CTDP1-DT, CTDSP1, CTDSP2,
CTDSPL, CTDSPL2, CTIF, CTNNA1, CTNNA1-AS1, CTNNA2, CTNNB1, CTNNBIP1, CTNNBL1, CTNND2, CTNS, CTPS2, CTSC, CTSD, CTSH, CTSV, CTTN, CTTNBP2, CTU1, CTU2, CTXND1, CUL1, CUL2, CUL4A, CUL4B,
CUL5, CUL9, CUTA, CUTC, CUX1, CUX2, CWF19L1, CXADR, CXCL16, CXCL2, CXCR4, CXXC5, CYB561, CYB561D1, CYB5A, CYB5D1, CYB5D2, CYBC1, CYBRD1, CYC1, CYCS, CYFIP1, CYFIP2, CYP1A1, CYP1B1,
CYP20A1, CYP24A1, CYP26B1, CYP27C1, CYP39A1, CYP46A1, CYP4F22, CYP4V2, CYP51A1, CYP51A1-AS1, CYREN, CYRIB, CYSTM1, CYTH1, CYTH3, CZIB, CZIB-DT, D2HGDH, DAAM2, DAB1, DAB2IP, DACT1, DAG1, DAGLB, DALRD3,
DANCR, DAP, DAP-DT, DAP3, DAPK1, DAPK2, DARS1, DAZAP1, DBF4, DBI, DBIL5P, DBN1, DBNDD1, DBNDD2, DBP, DCAF1, DCAF11, DCAF12, DCAF13, DCAF17, DCAF5, DCAF6, DCAF8, DCAKD, DCBLD1,
DCBLD2, DCDC2, DCK, DCLK1, DCLK2, DCLK3, DCLRE1A, DCLRE1B, DCTD, DCTN5, DCTPP1, DCUN1D1, DCUN1D3, DCUN1D4, DCXR, DCXR-DT, DDAH1, DDHD1, DDHD1-DT, DDHD2, DDI2, DDIT3, DDN, DDOST, DDR1,
DDX1, DDX10, DDX11, DDX11-AS1, DDX18, DDX21, DDX23, DDX24, DDX31, DDX39A, DDX39B, DDX39B-AS1, DDX3X, DDX41, DDX42, DDX5, DDX50, DDX51, DDX54, DDX55, DDX56, DDX59, DDX59-AS1, DDX6, DEAF1,
DECR2, DEF8, DEGS1, DEGS2, DEK, DELE1, DENND11, DENND1A, DENND1B, DENND2A, DENND2B, DENND3, DENND3-AS1, DENND4A, DENND4B, DENND4C, DENND5A, DENND6B, DEPDC1, DEPDC1B, DEPDC5, DEPDC7, DEPTOR, DERA, DERL2,
DERL3, DESI2, DET1, DEXI, DFFB, DGAT1, DGCR2, DGCR5-1, DGCR6L, DGCR8, DGKA, DGKD, DGKE, DGKG, DGKH, DGKK, DGKQ, DGKZ, DGLUCY, DHCR24, DHCR7, DHCR7-DT, DHDDS, DHFR, DHH-AS1,
DHPS, DHRS1, DHRS12, DHRS13, DHRS3, DHRS7, DHX15, DHX30, DHX32, DHX35, DHX40, DHX8, DHX9, DIABLO, DIAPH1, DICER1, DICER1-AS1, DIDO1, DIO3, DIO3OS, DIP2C, DIPK1A, DIPK1B, DIPK2A, DIRAS2,
DIS3L, DIS3L-AS1, DIS3L2, DISC1, DISP2, DISP3, DIXDC1, DKC1, DKFZP434A062, DKKL1, DLAT, DLC1, DLD, DLEU2, DLG1, DLG1-AS1, DLG3, DLG4, DLG5, DLGAP1, DLGAP2, DLGAP3, DLGAP4, DLGAP4-AS1, DLL1,
DLL4, DLX1, DLX2-DT, DLX4, DLX6, DMAC2L, DMGDH, DMRT3, DMRTA2, DMTF1, DMTF1-AS1, DMTN, DMXL1, DMXL2, DNA2, DNAAF1, DNAAF5, DNAAF8, DNAAF9, DNAH14, DNAI1, DNAJA1, DNAJA2, DNAJA2-DT, DNAJA3,
DNAJB1, DNAJB11, DNAJB12, DNAJB14, DNAJB2, DNAJB4, DNAJC1, DNAJC10, DNAJC11, DNAJC13, DNAJC14, DNAJC18, DNAJC21, DNAJC22, DNAJC27, DNAJC27-AS1, DNAJC3, DNAJC3-DT, DNAJC5, DNAJC6, DNAJC9, DNAJC9-AS1, DNASE1, DNLZ, DNM1,
DNM1L, DNM1P46, DNM2, DNMBP, DNMT1, DNMT3A, DNMT3B, DNPEP, DNTTIP1, DNTTIP2, DOC2A, DOCK1, DOCK10, DOCK3, DOCK4, DOCK5, DOCK7, DOCK7-DT, DOCK8, DOCK9, DOK1, DOK4, DOLK, DOLPP1, DONSON,
DOP1A, DOT1L, DPF1, DPF2, DPF3, DPH3, DPH6, DPH6-DT, DPH7, DPP3, DPP4, DPP8, DPY19L1, DPY19L2, DPY19L2P1, DPY19L2P2, DPY19L2P3, DPY19L3, DPY19L3-DT, DPY19L4, DPY30, DPYD, DPYSL2, DPYSL3, DPYSL4,
DPYSL5, DR1, DRAM1, DRAM2, DRAP1, DRAXIN, DRC4, DRC5, DRC8, DRD1, DRG1, DRG2, DSC2, DSC3, DSCAML1, DSCC1, DSE, DSEL-AS1, DSG2, DSN1, DSP-AS1, DST, DSTN, DSTYK, DTNA,
DTNB, DTNBP1, DTWD1, DTWD2, DTX3L, DTX4, DTYMK, DUBR, DUS1L, DUS2, DUS4L, DUSP1, DUSP10, DUSP14, DUSP16, DUSP18, DUSP22, DUSP26, DUSP28, DUSP3, DUSP4, DUSP5, DUSP6, DUSP7, DUSP8,
DUT, DUT-AS1, DVL1, DVL2, DVL3, DXO, DYM, DYNC1H1, DYNC1I1, DYNC1LI1, DYNC1LI2, DYNC1LI2-DT, DYNC2H1, DYNC2I1, DYNC2I2, DYNLL1, DYNLL2, DYNLL2-DT, DYNLRB2, DYNLT1, DYNLT2, DYNLT2B, DYRK1A, DYRK3, DYRK3-AS1,
DZIP1, E2F1, E2F3, E2F6, E2F7, E2F8, E4F1, EBAG9, EBF1, EBF2, EBF3, EBF4, EBP, EBPL, ECE1, ECEL1, ECH1, ECHDC1, ECHDC2, ECI1, ECI2, ECI2-DT, ECPAS, ECSIT, EDEM1,
EDEM3, EDF1, EDIL3, EDIL3-DT, EEA1, EED, EEF1A1, EEF1A1P23, EEF1A2, EEF1AKMT1, EEF1AKMT2, EEF1AKMT3, EEF1D, EEF2K, EEFSEC, EEIG1, EEIG2, EEPD1, EFCAB13, EFCAB6, EFCAB6-DT, EFCAB7, EFCC1, EFEMP1, EFHB,
EFHC1, EFHD1, EFHD2, EFL1, EFNA1, EFNA2, EFNA3, EFNA4, EFNA4-EFNA3, EFNA5, EFNB2, EFR3B, EGFL7, EGFR, EGLN1, EGLN2, EGR1, EGR2, EGR4, EHBP1-AS1, EHD1, EHD4, EHMT1, EHMT2, EI24,
EID1, EID2B, EIF1AD, EIF1B, EIF2A, EIF2AK1, EIF2AK2, EIF2AK3-DT, EIF2AK4, EIF2B1, EIF2B2, EIF2B3, EIF2B4, EIF2D, EIF2S1, EIF2S2, EIF2S3, EIF3A, EIF3B, EIF3D, EIF3H, EIF3J, EIF3J-DT, EIF3K, EIF4A1,
EIF4A2, EIF4A3, EIF4B, EIF4E, EIF4E1B, EIF4E2, EIF4EBP2, EIF4ENIF1, EIF4G1, EIF4G2, EIF4H, EIF5, EIF5A, EIF5A2, EIF5B, EIF6, ELAC1, ELAC2, ELAPOR1, ELAPOR2, ELAVL1, ELAVL2, ELAVL3, ELF1, ELF2,
ELFN2, ELK3, ELMO1, ELMOD1, ELMOD2, ELOA, ELOA-AS1, ELOB, ELOC, ELOVL2, ELOVL2-AS1, ELOVL4, ELOVL6, ELOVL7, ELP1, ELP2, ELP6, EMBP1, EMC1, EMC1-AS1, EMC3, EMC4, EMC6, EMC8, EMD
